Organism: Homo sapiens
Source: miEAA, GO Annotations indirect mature

microRNAs (6):
hsa-let-7a-5p, hsa-let-7c-5p, hsa-let-7b-5p, hsa-miR-125b-5p, hsa-miR-26b-5p, hsa-miR-124-3p

microRNA set: leukotriene-A4 hydrolase activity (GO:0004463)
